Gene set: IRAK1
Species: Homo sapiens
Database: Harmonizome dataset PhosphoSitePlus Substrates of Kinases
Description: interleukin-1 receptor-associated kinase 1. This gene encodes the interleukin-1 receptor-associated kinase 1, one of two putative serine/threonine kinases that become associated with the interleukin-1 receptor (IL1R) upon stimulation. This gene is partially responsible for IL1-induced upregulation of the transcription factor NF-kappa B. Alternatively spliced transcript variants encoding different isoforms have been found for this gene. [provided by RefSeq, Jul 2008] (NCBI Entrez Gene Database, 3654)
Link: http://www.ncbi.nlm.nih.gov/gene/3654
Set type: kinase
Association: substrate-kinase associations from low-throughput or high-throughput phosphoproteomics data
Measurement: association by data aggregation

Genes (5):
- IRAK1 (interleukin 1 receptor associated kinase 1)
- IRAK1BP1 (interleukin 1 receptor associated kinase 1 binding protein 1)
- PELI1 (pellino E3 ubiquitin protein ligase 1)
- PELI2 (pellino E3 ubiquitin protein ligase family member 2)
- STAT3 (signal transducer and activator of transcription 3)
